Organism: Candida tropicalis MYA-3404
Source: Gene Ontology annotations
Aspect: biological process
Evidence codes: IEA electronic annotation

Genes annotated directly (2):
- URA3 (orotidine-5'-phosphate decarboxylase): acts upstream of or within, IEA
- URA4 (dihydroorotase): acts upstream of or within, IEA

Further genes annotated to more specific terms (2):
- URA1 (dihydroorotate dehydrogenase)
- URA2 (bifunctional carbamoylphosphate synthetase/aspartate transcarbamylase)

GO term: pyrimidine nucleobase biosynthetic process
The chemical reactions and pathways resulting in the formation of pyrimidine nucleobases, 1,3-diazine, organic nitrogenous bases.
Identifier: GO:0019856
Synonyms: pyrimidine base anabolism; pyrimidine base biosynthesis; pyrimidine base biosynthetic process; pyrimidine base formation; pyrimidine base synthesis
Parent terms: is a pyrimidine nucleobase metabolic process; is a nucleobase biosynthetic process; is a pyrimidine-containing compound biosynthetic process
Child terms with annotated genes: 'de novo' pyrimidine nucleobase biosynthetic process (3); uracil biosynthetic process (1)
